# DLX3 (distal-less homeobox 3)

Organism: Homo sapiens
Source: ChEA3 tissue library, innate immunity
Content: genes co-expressed with the factor in samples of this tissue

Co-expressed genes (299):
ACP3, SELENON, TIPE3, GJB6, SLC30A3, MLXIPL, CAPN11, KRT3, CLCA4, RFLNB, VIT, CPNE6, HMX3, ANKS6, COL11A2, GABRA4, XKRX, ATP2B3, CRABP2, RBPMS2, PCDH1, APOC4-APOC2, TIE1, MYH14, VSTM2L,
AC139712.2, NUDT4, DNAJC5G, TRIM54, KCNH4, FBXO32, STAC2, GALNT12, KRT78, SLC25A3P1, MAP7, PRAME, MPL, KRT76, RPL17P19, LONRF2, KCNIP2, LRRC28, STK38L, FANCE, TAFA3, AQP7P1, CYP2A7, AC019185.2, DOCK5,
DUXAP9, FCRLB, DUSP7, SYP, ST6GALNAC6, TBKBP1, TBL2, DPP3P2, OTUD7B, GTF3C1, GNRHR2P1, USP2, PTP4A3, GFOD1, CCDC182, RP11-550A18.1, OR7E47P, RAP1GAP, CASS4, CLCA3P, PLS1, ABCB9, AC006427.2, PRAM1, ARAP3,
FAM47A, SP1, KRT1, WFDC10A, OVOL1, LL0XNC01-131B10.2, OR10P1, RAC2, CTD-2336H13.1, ARHGEF40, CARMIL3, SLC51B, CKMT1B, RTL3, DLX4, RDH10, CPNE2, CDCA4P2, GARIN3P1, AC006116.13, KLHL2P1, NRGN, OR2D3, ANKRD36B, PDE1B,
PTPN7, TSPAN17, ITGA6, SERTAD2, ANKRD13B, RP1-317E23.6, ALOX5AP, OR7E94P, SLC12A6, TMT1B, S100A1, MTATP6P1, C2orf92, TMPRSS11D, TNFRSF21, ZFHX2, RP4-604G5.3, SLC25A39P1, RP11-807E13.2, IGSF10, AHCYL1, TNFSF14, DCSTAMP, CARNS1, INAVA,
CREB3L2, SLCO4C1, PLEKHF1, LDLRAP1, ANKRD66, SPRY2, POLR2J3, ADCY4, TRIM66, ADGRE4P, SCUBE1, LANCL3, ITGA7, RP11-967K21.2, RP11-622O11.5, PRKCA, KRT77, MTND2P39, KRT8P7, CICP26, SSC5D, RP11-549A6.1, EP400, RP11-334E6.4, EPHA10,
DUXAP5, MTCO2P1, GLDN, MTND2P28, CFAP58, PTX4, TGFB1, ZBTB7C, COLQ, CALCOCO1, KCNC3, SECISBP2L, TSC22D1, BRPF1, LASP1, CTC-471F3.5, CRHR2, NDUFA1, ZNF804A, STIP1, MT-CYB, ZDHHC3, NPPC, RP11-205A8.3, HNRNPH1P1,
RP11-560B16.5, PCDHGA11, ATP8A2P2, CD226, SLAMF6, TMEM43, CYCSP41, CCDC88C, MT-ND4, PHLDA1, CICP22, AP1M2, MFSD6, SATB2, SPATA31C2, MYOZ2, C22orf42, PPP1R13B, SH3BGRL3, LY6L, WASF2, DCAF8, TPD52L3, SZRD1, DOCK3,
PTH2R, EGR2, FAXDC2, RHOBTB2, SLC29A1, ATP8B2, VWA8, SPOCD1, FRY, PER2, RARG, KLF17P1, C9orf50, OR10C1, PAICSP7, RP11-767C4.1, RP3-497J21.1, MZF1, WNK1, CH17-333M13.1, FOXN1, CHD9, RP11-689E3.2, HOXA1, SPDYE16,
MT-ND2, NT5C1A, PIK3C3, MT-CO2, SPA17, RP11-158I9.1, MBP, CBL, ATP9B, RP11-219H23.2, RP11-58C22.1, UBE2V1, PRSS51, VSIG2, SACK1H, ZNF528, HSD3B1, ERMP1, LYZL6, NHSL3, FLRT2, CCDC162P, HPD, ARHGEF2, OXA1L,
RASAL2, PPARD, ZNF609, KLHL2, NXF3, TMC6, CICP16, RNASE13, CSH2, SHC4, RP11-451F20.1, MT-ATP6, AP006288.1, EMX1, DGKH, NATP, MID1IP1, PSD4, TRPV1, ITGB7, NOMO3, CTC-281F24.5, BEAN1, THEM4, RP11-863N1.4,
SPINT1, RP11-79J24.1, TUT7, AQP7, ITGAL, RP11-1070B7.1, KIF2B, OR4C16, MOGAT2, GU182351.11, VENTXP2, TRIM35, OR2V2, BPI, TLN1, CMC1, VPS53, ASS1, CTD-3074O7.7, INO80B, UBE4B, CDKN2A, RP13-36G14.3, MTND4P31
